Organism: Mus musculus
Source: Gene Ontology annotations
Aspect: biological process
Evidence codes: IDA direct assay; IEA electronic annotation; IMP mutant phenotype; ISO sequence orthology; ISS sequence or structural similarity

Genes annotated directly (7):
- Bub1b (BUB1B, mitotic checkpoint serine/threonine kinase): acts upstream of or within, IMP PMID:19283064
- Cenpa (centromere protein A): acts upstream of or within, IMP PMID:22516971 | involved in, IEA; ISO
- Ctcf (CCCTC-binding factor): involved in, ISS; IEA; ISO
- Haspin (histone H3 associated protein kinase): involved in, ISS; ISO
- Mis18a (MIS18 kinetochore protein A): acts upstream of or within, IDA PMID:22516971; IMP PMID:22516971
- Rb1 (RB transcriptional corepressor 1): involved in, IEA; ISO
- Smc5 (structural maintenance of chromosomes 5): acts upstream of or within, IMP (occurs in embryonic stem cell; happens during mitotic prometaphase; has input Smc4) PMID:26919979; IMP (occurs in embryonic stem cell; happens during mitotic prometaphase; has input Plk1) PMID:26919979

Further genes annotated to more specific terms (17):
Aurkb Bub3 Cdk1 Champ1 H2ac6 H4c1 Ik Jarid2 Knl1 Kntc1 Mtbp Rcc2 Snhg15 Spdl1 Ttk Zw10 Zwilch

GO term: protein localization to chromosome, centromeric region
Any process in which a protein is transported to, or maintained at, the centromeric region of a chromosome.
Identifier: GO:0071459
Synonyms: protein localisation to chromosome, centromeric region; protein localization to centromere; protein localization to chromosome, centric region
Parent terms: is a protein localization to chromosome
Child terms with annotated genes: protein localization to kinetochore (14); protein localization to CENP-A containing chromatin (3); protein localization to pericentric heterochromatin (1)
